# TG(15:0/20:5(5Z,8Z,11Z,14Z,17Z)/20:3(5Z,8Z,11Z))

Organism: Homo sapiens
Source: Harmonizome dataset HMDB Metabolites of Enzymes
Set type: metabolite
Association: protein-metabolite associations by manual literature curation
Measurement: association by literature curation

Genes (34):
- APOA1 (apolipoprotein A1)
- APOA4 (apolipoprotein A4)
- APOA5 (apolipoprotein A5)
- APOB (apolipoprotein B)
- APOC3 (apolipoprotein C3)
- APOE (apolipoprotein E)
- CD36 (CD36 molecule (CD36 blood group))
- CEL (carboxyl ester lipase)
- CES1 (carboxylesterase 1)
- CETP (cholesteryl ester transfer protein)
- CPT1A (carnitine palmitoyltransferase 1A)
- CPT1B (carnitine palmitoyltransferase 1B)
- CPT2 (carnitine palmitoyltransferase 2)
- DGAT1 (diacylglycerol O-acyltransferase 1)
- DGAT2 (diacylglycerol O-acyltransferase 2)
- LIPA (lipase A, lysosomal acid type)
- LIPC (lipase C, hepatic type)
- LIPE (lipase E, hormone sensitive type)
- LIPF (lipase F, gastric type)
- LIPG (lipase G, endothelial type)
- LPL (lipoprotein lipase)
- MGLL (monoglyceride lipase)
- MOGAT1 (monoacylglycerol O-acyltransferase 1)
- MOGAT2 (monoacylglycerol O-acyltransferase 2)
- MOGAT3 (monoacylglycerol O-acyltransferase 3)
- MTTP (microsomal triglyceride transfer protein)
- P4HB (prolyl 4-hydroxylase subunit beta)
- PLB1 (phospholipase B1)
- PNLIP (pancreatic lipase)
- PNLIPRP1 (pancreatic lipase related protein 1)
- PNLIPRP2 (pancreatic lipase related protein 2 (gene/pseudogene))
- PNPLA3 (patatin like domain 3, 1-acylglycerol-3-phosphate O-acyltransferase)
- PNPLA4 (patatin like domain 4, phospholipase and triacylglycerol lipase)
- SLC27A1 (solute carrier family 27 member 1)

Link: http://www.hmdb.ca/metabolites/HMDB43725
